Organism: Mus musculus
Source: Gene Ontology annotations
Aspect: biological process
Evidence codes: IBA biological aspect of ancestor; IDA direct assay; IEA electronic annotation; IMP mutant phenotype; ISO sequence orthology; ISS sequence or structural similarity

Genes annotated directly (8):
- Cyba (cytochrome b-245, alpha polypeptide): involved in, IEA; ISO
- Ncf1 (neutrophil cytosolic factor 1): acts upstream of or within, IMP (occurs in granulocyte) PMID:15626477; IMP (occurs in macrophage) PMID:15626477 | involved in, IBA; ISO; IEA
- Ncf2 (neutrophil cytosolic factor 2): involved in, IEA
- Slc11a1 (solute carrier family 11 (proton-coupled divalent metal ion transporters), member 1): acts upstream of or within, IDA PMID:8529105
- Cd24a (CD24a antigen): involved in, IEA; ISO; ISS PMID:8223854
- Ncf4 (neutrophil cytosolic factor 4): involved in, IEA
- Slc37a4 (solute carrier family 37 (glucose-6-phosphate transporter), member 4): acts upstream of or within, IMP (occurs in neutrophil; occurs in peritoneal cavity) PMID:16891306
- Cybb (cytochrome b-245, beta polypeptide): involved in, IEA; ISO

Further genes annotated to more specific terms (6):
Prdx2 Trem2 Lipa Selenok Cybc1 Mpo

GO term: respiratory burst
A phase of elevated metabolic activity, during which oxygen consumption increases; this leads to the production, by an NADH dependent system, of hydrogen peroxide (H2O2), superoxide anions and hydroxyl radicals.
Identifier: GO:0045730
Synonyms: metabolic burst; oxidative burst
Parent terms: is a metabolic process
Child terms with annotated genes: respiratory burst involved in defense response (7)
